PMC2810662-gb-2009-10-11-r121-S6.XLSX-Sheet1-BCL6 BCL6
Homo sapiens, Enrichr library Rummagene transcription factors

Study: PMC2810662
Set type: gene sets mined from supplementary tables of open-access papers
Resource: https://rummagene.com/

Genes (78):
- SNAI1 (snail family transcriptional repressor 1)
- NFE2L1 (NFE2 like bZIP transcription factor 1)
- MCM2 (minichromosome maintenance complex component 2)
- HNF4G (hepatocyte nuclear factor 4 gamma)
- NRAS (NRAS proto-oncogene, GTPase)
- MAX (MYC associated transcriptional regulator X)
- NOTCH1 (notch receptor 1)
- ZBTB18 (zinc finger and BTB domain containing 18)
- ETS2 (ETS proto-oncogene 2, transcription factor)
- STAT1 (signal transducer and activator of transcription 1)
- RARA (retinoic acid receptor alpha)
- MYBL2 (MYB proto-oncogene like 2)
- IRF7 (interferon regulatory factor 7)
- PPARG (peroxisome proliferator activated receptor gamma)
- ELK1 (ETS transcription factor ELK1)
- KLF10 (KLF transcription factor 10)
- FUS (FUS DNA/RNA binding protein)
- MLLT3 (MLLT3 super elongation complex subunit)
- NFATC2 (nuclear factor of activated T cells 2)
- TCFL5 (transcription factor like 5)
- FOXD1 (forkhead box D1)
- PPARD (peroxisome proliferator activated receptor delta)
- MXI1 (MAX interactor 1, dimerization protein)
- IRF8 (interferon regulatory factor 8)
- NFYC (nuclear transcription factor Y subunit gamma)
- SP1 (Sp1 transcription factor)
- RARG (retinoic acid receptor gamma)
- MAFB (MAF bZIP transcription factor B)
- MCM7 (minichromosome maintenance complex component 7)
- GATA2 (GATA binding protein 2)
- STAT3 (signal transducer and activator of transcription 3)
- FLI1 (Fli-1 proto-oncogene, ETS transcription factor)
- VDR (vitamin D receptor)
- NFKB1 (nuclear factor kappa B subunit 1)
- TFPT (TCF3 fusion partner)
- YY1 (YY1 transcription factor)
- E2F1 (E2F transcription factor 1)
- PTTG2 (pituitary tumor-transforming 2)
- TCF3 (transcription factor 3)
- KLF13 (KLF transcription factor 13)
- FOS (Fos proto-oncogene, AP-1 transcription factor subunit)
- MYB (MYB proto-oncogene, transcription factor)
- PRPF31 (pre-mRNA processing factor 31)
- HOXA10 (homeobox A10)
- TRIM28 (tripartite motif containing 28)
- CEBPB (CCAAT enhancer binding protein beta)
- ETS1 (ETS proto-oncogene 1, transcription factor)
- SPIB (Spi-B transcription factor)
- NFYA (nuclear transcription factor Y subunit alpha)
- LMO2 (LIM domain only 2)
- CBFB (core-binding factor subunit beta)
- FOSB (FosB proto-oncogene, AP-1 transcription factor subunit)
- RXRA (retinoid X receptor alpha)
- RXRB (retinoid X receptor beta)
- FOXJ3 (forkhead box J3)
- CEBPD (CCAAT enhancer binding protein delta)
- RELA (RELA proto-oncogene, NF-kB subunit)
- PPARA (peroxisome proliferator activated receptor alpha)
- RREB1 (ras responsive element binding protein 1)
- DDIT3 (DNA damage inducible transcript 3)
- SP3 (Sp3 transcription factor)
- SMAD4 (SMAD family member 4)
- UHRF1 (ubiquitin like with PHD and ring finger domains 1)
- SNAI3 (snail family transcriptional repressor 3)
- MAZ (MYC associated zinc finger protein)
- NFATC1 (nuclear factor of activated T cells 1)
- HOXA13 (homeobox A13)
- EWSR1 (EWS RNA binding protein 1)
- JUN (Jun proto-oncogene, AP-1 transcription factor subunit)
- GFI1 (growth factor independent 1 transcriptional repressor)
- PTTG3P (pituitary tumor-transforming 3, pseudogene)
- SPI1 (Spi-1 proto-oncogene)
- E2F2 (E2F transcription factor 2)
- RUNX1 (RUNX family transcription factor 1)
- SMAD3 (SMAD family member 3)
- EGR2 (early growth response 2)
- CEBPG (CCAAT enhancer binding protein gamma)
- PTTG1 (PTTG1 regulator of sister chromatid separation, securin)
